Gene set: INSR
Species: Homo sapiens
Database: Harmonizome dataset PhosphoSitePlus Substrates of Kinases
Description: insulin receptor. After removal of the precursor signal peptide, the insulin receptor precursor is post-translationally cleaved into two chains (alpha and beta) that are covalently linked. Binding of insulin to the insulin receptor (INSR) stimulates glucose uptake. Two transcript variants encoding different isoforms have been found for this gene. [provided by RefSeq, Jul 2008] (NCBI Entrez Gene Database, 3643)
Link: http://www.ncbi.nlm.nih.gov/gene/3643
Set type: kinase
Association: substrate-kinase associations from low-throughput or high-throughput phosphoproteomics data
Measurement: association by data aggregation

Genes (20):
- ARHGAP5 (Rho GTPase activating protein 5)
- BLVRA (biliverdin reductase A)
- CAV1 (caveolin 1)
- DOK1 (docking protein 1)
- FABP4 (fatty acid binding protein 4)
- GAB1 (GRB2 associated binding protein 1)
- INSR (insulin receptor)
- IRS1 (insulin receptor substrate 1)
- IRS2 (insulin receptor substrate 2)
- NFKBIA (NFKB inhibitor alpha)
- PHB1 (prohibitin 1)
- PIK3R1 (phosphoinositide-3-kinase regulatory subunit 1)
- PIK3R3 (phosphoinositide-3-kinase regulatory subunit 3)
- PPP2CA (protein phosphatase 2 catalytic subunit alpha)
- PTEN (phosphatase and tensin homolog)
- PTPN6 (protein tyrosine phosphatase non-receptor type 6)
- SH2B2 (SH2B adaptor protein 2)
- SOCS3 (suppressor of cytokine signaling 3)
- STAT5B (signal transducer and activator of transcription 5B)
- STXBP3 (syntaxin binding protein 3)
